Organism: Homo sapiens
Source: miEAA, miRPathDB GO Biological process mature

microRNAs (2):
hsa-miR-19a-3p hsa-miR-34a-5p

microRNA set: regulation of cytokine secretion involved in immune response
